L4.5 larva Ce
Caenorhabditis elegans, WormBase development annotations

The sixth sub-stage of the L4 larva. The side of the vulval lumen between vulC and vulD forms a smooth curve. At 20 Centigrade: 40.4 hours after hatching, 6.4 hours from the L3-to-L4 molt.

Identifier: WBls:0000688
Parent terms: is a occurrent; is a C. elegans life stage occurring during L4 larval stage; part of L4 larva Ce

Genes expressed at this stage (6):
- noah-1 (uncharacterized protein): WBPaper00060377
- nhr-85 (Nuclear hormone receptor family member nhr-85): WBPaper00066094
- dmd-9 (DM domain-containing protein): WBPaper00064718
- let-4 (Leucine-rich repeat-containing protein let-4): WBPaper00060366
- sym-1 (Leucine-rich repeat-containing protein let-4): WBPaper00060366
- lpr-3 (Lipocalin domain-containing protein): WBPaper00060377

Genes expressed at this stage: WBPaper00046933 (7):
- egl-38 (Paired box protein 5 homolog)
- best-13 (Bestrophin homolog 13)
- cdh-3 (Cadherin-3)
- ceh-2 (Homeobox protein ceh-2)
- daf-6 (SSD domain-containing protein)
- egl-17 (uncharacterized protein)
- egl-26 (Egg-laying defective protein 26)
